Gene set: Myofibrillar lysis
Species: Homo sapiens
Database: Enrichr library Rare Diseases AutoRIF ARCHS4 Predictions
Set type: genes associated with a disease
Resource: https://amp.pharm.mssm.edu/geneshot/

Genes (200):
ACE, ACE2, ACP5, ACSL5, ACTR2, ACTR3, ADA2, ADAMDEC1, AIF1, ALDOB, AMN, ANPEP, ANXA11, AOAH, AOC1, APOBR, ARAP1, ARHGAP30, ARHGAP4, ARPC1B, ARPC4, BCL3, BTK, BTNL3, BTNL8,
C1QA, C1QC, CAPG, CAPZB, CCL15-CCL14, CCR1, CCR5, CD4, CD53, CD84, CDH17, CDHR2, CDHR5, CDX1, CES2, CH507-9B2.1, CHST11, CLCA1, CLRN3, CNPY3, CREB3L3, CREG1, CSF1R, CSK, CTSA,
CTSD, CTSS, CTSZ, CYBA, CYBB, CYTH1, DOCK2, DOK2, DOK3, EFHD2, EHBP1L1, ELF4, EMILIN2, FCER1G, FCGRT, FERMT3, FTL, GBA3, GM2A, GMIP, GNAI2, GPA33, GPR160, GPSM3, GPX1,
GRB2, GRK2, GRN, GSTO1, GUCA2A, GUCY2C, HCK, HCLS1, HLA-A, HLA-DMB, HLA-DPB1, HLA-DRB1, HPS1, HSD17B11, IFI30, IL10RA, IL17RA, IRAK3, IRF5, ITGAM, KCNAB2, KLF13, KRT20, LAPTM5, LCP1,
LGALS4, LGALS9, LILRB4, LY75, LYN, M6PR, MAN2B1, MAPKAPK2, MAX, MBNL1, MEP1A, MFSD1, MGAM, MGAT1, MOB3C, MOGAT2, MPEG1, MVP, MYO1G, MYO9B, NAALADL1, NCF4, NCKAP1L, NCOA4, NFKBIE,
NHERF4, NPL, NR1I2, NRROS, OAZ1, OSCAR, PARVG, PCK2, PHGR1, PIK3AP1, PIK3R5, PLB1, PLCB2, PLEK, PLEKHO2, PPP6R1, PRAP1, PRKCD, PRR13, PSTPIP2, PTK2B, PTPN6, RAB32, RAB44, RAPGEF1,
RELB, RELT, RHOG, RIN3, RPS6KA1, SCAMP2, SECTM1, SELENOP, SH3BP1, SI, SIGLEC9, SLC15A3, SLC36A1, SLC39A5, SLC46A3, SLC6A19, SLC7A7, SPI1, SQOR, STAT6, STX11, STXBP2, SYK, TAGLN2, TAP1,
TBXAS1, TCIRG1, TDP2, TEP1, TGFB1, TMBIM1, TMIGD1, TNFRSF14, TNFRSF1B, TNFSF13, TNIP1, TOM1, TPP1, TSPO, TWF2, TYROBP, UBA7, UNC93B1, VAMP8, VASP, VILL, WDFY4, WDR1, WIPF1, XPNPEP2
